secretion by cell (GO:0032940)
Homo sapiens, miEAA, GO Annotations indirect mature

microRNAs (210):
hsa-let-7e-5p, hsa-miR-103a-3p, hsa-miR-107, hsa-miR-1228-3p, hsa-miR-1233-5p, hsa-miR-1237-5p, hsa-miR-1249-3p, hsa-miR-1249-5p, hsa-miR-1273h-5p, hsa-miR-128-1-5p, hsa-miR-128-2-5p, hsa-miR-1285-3p, hsa-miR-1288-5p, hsa-miR-1295b-5p, hsa-miR-1321, hsa-miR-140-3p, hsa-miR-148a-3p, hsa-miR-148b-3p, hsa-miR-149-3p, hsa-miR-149-5p, hsa-miR-152-3p, hsa-miR-15a-5p, hsa-miR-15b-5p, hsa-miR-16-5p, hsa-miR-1827,
hsa-miR-1910-3p, hsa-miR-1912-3p, hsa-miR-192-5p, hsa-miR-195-5p, hsa-miR-197-3p, hsa-miR-203b-3p, hsa-miR-215-5p, hsa-miR-219b-3p, hsa-miR-24-3p, hsa-miR-2467-3p, hsa-miR-25-5p, hsa-miR-26b-5p, hsa-miR-302c-3p, hsa-miR-302f, hsa-miR-3065-3p, hsa-miR-30a-5p, hsa-miR-30b-3p, hsa-miR-30c-1-3p, hsa-miR-30c-2-3p, hsa-miR-3122, hsa-miR-3127-3p, hsa-miR-3130-5p, hsa-miR-3153, hsa-miR-3154, hsa-miR-3187-3p,
hsa-miR-3187-5p, hsa-miR-3190-5p, hsa-miR-3197, hsa-miR-328-5p, hsa-miR-329-3p, hsa-miR-331-3p, hsa-miR-335-5p, hsa-miR-34a-5p, hsa-miR-3612, hsa-miR-362-3p, hsa-miR-3652, hsa-miR-3663-5p, hsa-miR-3667-3p, hsa-miR-3679-3p, hsa-miR-3689a-3p, hsa-miR-3689b-3p, hsa-miR-3689c, hsa-miR-377-5p, hsa-miR-3913-5p, hsa-miR-3919, hsa-miR-3929, hsa-miR-424-5p, hsa-miR-4253, hsa-miR-4257, hsa-miR-4286,
hsa-miR-4287, hsa-miR-4292, hsa-miR-4430, hsa-miR-4433a-3p, hsa-miR-4435, hsa-miR-4455, hsa-miR-4478, hsa-miR-4482-5p, hsa-miR-4488, hsa-miR-4505, hsa-miR-450a-1-3p, hsa-miR-4510, hsa-miR-4529-5p, hsa-miR-4537, hsa-miR-454-3p, hsa-miR-455-3p, hsa-miR-4635, hsa-miR-4640-5p, hsa-miR-4641, hsa-miR-4649-3p, hsa-miR-4683, hsa-miR-4685-3p, hsa-miR-4695-5p, hsa-miR-4697-3p, hsa-miR-4697-5p,
hsa-miR-4701-5p, hsa-miR-4716-5p, hsa-miR-4726-5p, hsa-miR-4728-5p, hsa-miR-4732-3p, hsa-miR-4738-5p, hsa-miR-4739, hsa-miR-4755-3p, hsa-miR-4756-5p, hsa-miR-4779, hsa-miR-4781-3p, hsa-miR-4786-5p, hsa-miR-484, hsa-miR-485-5p, hsa-miR-497-5p, hsa-miR-5088-3p, hsa-miR-5089-5p, hsa-miR-5189-5p, hsa-miR-518a-3p, hsa-miR-518b, hsa-miR-518c-3p, hsa-miR-518d-3p, hsa-miR-518e-3p, hsa-miR-518f-3p, hsa-miR-520f-3p,
hsa-miR-548s, hsa-miR-5580-5p, hsa-miR-5787, hsa-miR-588, hsa-miR-6076, hsa-miR-6086, hsa-miR-6089, hsa-miR-612, hsa-miR-6127, hsa-miR-6129, hsa-miR-6130, hsa-miR-6131, hsa-miR-6133, hsa-miR-615-3p, hsa-miR-619-5p, hsa-miR-642a-3p, hsa-miR-642b-3p, hsa-miR-647, hsa-miR-6499-3p, hsa-miR-650, hsa-miR-6502-3p, hsa-miR-6506-5p, hsa-miR-6508-3p, hsa-miR-6511a-5p, hsa-miR-6513-5p,
hsa-miR-6516-5p, hsa-miR-658, hsa-miR-660-5p, hsa-miR-665, hsa-miR-6721-5p, hsa-miR-6730-3p, hsa-miR-6731-5p, hsa-miR-6733-5p, hsa-miR-6734-3p, hsa-miR-6739-5p, hsa-miR-6756-3p, hsa-miR-6756-5p, hsa-miR-6758-5p, hsa-miR-6761-5p, hsa-miR-6765-5p, hsa-miR-6766-5p, hsa-miR-6770-5p, hsa-miR-6778-5p, hsa-miR-6779-5p, hsa-miR-6780a-3p, hsa-miR-6780a-5p, hsa-miR-6781-5p, hsa-miR-6782-3p, hsa-miR-6783-5p, hsa-miR-6785-5p,
hsa-miR-6788-5p, hsa-miR-6791-5p, hsa-miR-6797-3p, hsa-miR-6797-5p, hsa-miR-6799-5p, hsa-miR-6804-5p, hsa-miR-6805-5p, hsa-miR-6807-5p, hsa-miR-6838-5p, hsa-miR-6840-3p, hsa-miR-6842-3p, hsa-miR-6846-5p, hsa-miR-6848-5p, hsa-miR-6856-5p, hsa-miR-6860, hsa-miR-6862-5p, hsa-miR-6871-3p, hsa-miR-6872-3p, hsa-miR-6881-3p, hsa-miR-6883-5p, hsa-miR-6884-5p, hsa-miR-6885-5p, hsa-miR-6887-3p, hsa-miR-6888-5p, hsa-miR-7106-5p,
hsa-miR-7111-3p, hsa-miR-7112-5p, hsa-miR-7158-3p, hsa-miR-7160-3p, hsa-miR-7160-5p, hsa-miR-7515, hsa-miR-8085, hsa-miR-877-3p, hsa-miR-887-5p, hsa-miR-939-3p
